Fused labia majora
Homo sapiens, Human Phenotype Ontology gene annotations

The outer labia are sealed together.

Identifier: HP:0025486
Parent terms: is a Abnormal labia majora morphology

Genes with this phenotype in their diseases (4):
- POR (cytochrome p450 oxidoreductase): Antley-Bixler syndrome with genital anomalies and disordered steroidogenesis (OMIM:201750, 1/3); Congenital adrenal hyperplasia due to cytochrome P450 oxidoreductase deficiency (ORPHA:95699, occasional)
- AR (androgen receptor): Partial androgen insensitivity syndrome (ORPHA:90797, occasional)
- NR5A1 (nuclear receptor subfamily 5 group A member 1): 46,XX sex reversal 4 (OMIM:617480, 1/6)
- FDXR (ferredoxin reductase): multiple mitochondrial dysfunctions syndrome 9B (OMIM:620887, 1/1)
